Relations of Homo sapiens DLG2 in curated interaction databases, through Pathway Commons

DLG2 interacts with ABCA1 (IntAct/HPRD) [PMID 16192269, 16192276]; AOAH (IntAct/BioGRID) [PMID 32296183]; ATF1 (BIND) [PMID 15806162]; ATF2 (BIND) [PMID 15546613]; ATP2B2 (BIND/BioGRID/HPRD) [PMID 11274188]; ATP2B4 (BIND/BioGRID/HPRD) [PMID 11274188]; BCL3 (BIND) [PMID 15829968]; CACNG2 (HPRD) [PMID 16637659]; CHUK (BIND) [PMID 15494311, 15808510]; CNKSR2 (HPRD) [PMID 16637659]; CREB1 (BIND) [PMID 15806162]; CREBBP (BIND) [PMID 15808510]; CRIPT (HPRD) [PMID 9581762]; CTNNB1 (BIND) [PMID 15592430, 15829968]; DLG1 (HPRD) [PMID 12351654]; DLG3 (BioGRID) [PMID 33961781]; DLG4 (IntAct/BioGRID/HPRD) [PMID 9182804, 21653829]; DLGAP1 (BIND/BioGRID/HPRD) [PMID 10844022, 11122378, 32296183]; DLGAP2 (IntAct/BioGRID) [PMID 32296183]; DLGAP3 (IntAct/BioGRID) [PMID 32296183]; DSCAM (IntAct) [PMID 35914814]; DYNLL1 (BioGRID) [PMID 10844022]; DYNLL2 (BioGRID) [PMID 10844022]; E2F1 (BIND) [PMID 11799067, 15574337]; E2F2 (BIND) [PMID 15574337].
DLG2 interacts with E2F3 (BIND) [PMID 15574337]; E2F4 (BIND) [PMID 11799067, 15525513, 15782160]; ELK1 (BIND) [PMID 15806162]; EP300 (BIND) [PMID 15494311]; ERBB2 (BIND) [PMID 15380516]; ERBB4 (BIND/IntAct/BioGRID/HPRD) [PMID 10725395]; ERCC3 (BIND) [PMID 15893730]; ESR1 (BIND) [PMID 15808510]; ESX1 (BIND) [PMID 15897875]; FA2H (IntAct/BioGRID) [PMID 32296183]; FASLG (IntAct/BioGRID) [PMID 19807924]; FZD1 (HPRD) [PMID 12067714]; FZD4 (HPRD) [PMID 12067714]; FZD7 (HPRD) [PMID 12067714]; GLS2 (HPRD) [PMID 16637659]; GRID1 (HPRD) [PMID 10234023]; GRID2 (HPRD) [PMID 10234023]; GRIN1 (HPRD) [PMID 10862698]; GRIN2A (BioGRID/HPRD) [PMID 9278515, 10648730]; GRIN2B (IntAct/BioGRID/HPRD) [PMID 9278515, 9806853, 11997254, 35914814]; GRIN2D (HPRD) [PMID 10862698]; GSTT1 (IntAct) [PMID 7477295]; GTF2B (BIND) [PMID 15897875]; GUCY1A2 (BioGRID/HPRD) [PMID 11572861]; H3-4 (BIND) [PMID 15494311].
DLG2 interacts with HDAC3 (BIND) [PMID 15494311, 15829968]; IFI35 (BIND) [PMID 15380516]; IKBKB (BIND) [PMID 15494311]; JUN (BIND) [PMID 15546613, 15806162]; KAT5 (BIND) [PMID 15829968]; KCNA4 (BioGRID/HPRD) [PMID 11997254]; KCNJ12 (BioGRID/HPRD) [PMID 15024025]; KCNJ2 (HPRD) [PMID 15304517]; KCNJ4 (BioGRID/HPRD) [PMID 11997254]; KDELR1 (IntAct/BioGRID) [PMID 32296183]; KHDRBS1 (BioGRID) [PMID 22745667]; KIF1B (HPRD) [PMID 16637659]; KLF2 (BIND) [PMID 15735666]; LIN7A (HPRD) [PMID 9753324]; LRP2 (BioGRID/HPRD) [PMID 12713445]; MAP1A (BioGRID/HPRD) [PMID 9786987]; MAP3K1 (BIND) [PMID 15829968]; MAPK12 (HPRD) [PMID 16637659]; MBD1 (BIND) [PMID 14633992]; MBD2 (BIND) [PMID 14633992]; MBD3 (BIND) [PMID 14633992]; MECP2 (BIND) [PMID 14633992]; MED1 (BIND) [PMID 15989967]; MYC (BIND) [PMID 15856024]; MYCN (BIND) [PMID 15660126].
DLG2 interacts with NCOA3 (BIND) [PMID 15808510]; NCOR1 (BIND) [PMID 15829968]; NCOR2 (BIND) [PMID 15494311]; NFKB1 (BIND) [PMID 15494311, 15829968]; NLGN1 (BioGRID) [PMID 9278515]; NLGN2 (BioGRID) [PMID 9278515]; NLGN3 (BioGRID/HPRD) [PMID 9278515]; NOS1 (BioGRID/HPRD) [PMID 8625413]; ORC2 (BIND) [PMID 15910003]; PIAS2 (BIND) [PMID 15580267]; PLEKHA2 (IntAct/BioGRID) [PMID 32296183]; POLR2A (BIND) [PMID 15565158, 15808510, 15829968, 15899964]; PPIL4 (IntAct/BioGRID) [PMID 32296183]; PPP1CA (IntAct/BioGRID) [PMID 19389623]; PRNP (IntAct/BioGRID) [PMID 29791485]; PSMD14 (BioGRID) [PMID 30745168]; RB1 (BIND) [PMID 15716956]; RBL2 (BIND) [PMID 15525513]; RELA (BIND) [PMID 15494311, 15652748, 15660126]; RNASE2 (IntAct/BioGRID) [PMID 32296183]; RPF2 (IntAct/BioGRID) [PMID 32296183]; RPS8 (IntAct/BioGRID) [PMID 32296183]; RUVBL1 (BIND) [PMID 15829968]; RUVBL2 (BIND) [PMID 15829968]; SCN4A (HPRD) [PMID 16637659].
DLG2 interacts with SCN5A (HPRD) [PMID 16637659]; SEMA4C (BioGRID/HPRD) [PMID 11134026]; SERPINB13 (BIND/IntAct/BioGRID) [PMID 15829968, 32296183]; SP1 (BIND) [PMID 11988536]; SRF (BIND) [PMID 15806162]; TAB2 (BIND) [PMID 15829968]; TAF1 (BIND) [PMID 15899964, 15988478]; UBE2D1 (BIND) [PMID 15494311]; VTN (IntAct/BioGRID) [PMID 32296183]; WNT3A (HPRD) [PMID 12067714]; XRCC5 (BIND) [PMID 15910003]; YWHAE (BIND) [PMID 15494311]; ZBTB17 (BIND) [PMID 15856024]; ZBTB33 (BIND) [PMID 15543138].
DLG2 is in a complex with LLGL1 (IntAct) [PMID 14681455, 23397623, 32411799, 32697665]; LLGL2 (IntAct) [PMID 14681455, 23397623, 32411799]; SCRIB (IntAct) [PMID 14681455, 23397623, 32411799, 32697665].